Organism: Bos taurus
Source: Gene Ontology annotations
Aspect: molecular function
Evidence codes: IEA electronic annotation

Genes annotated directly (1):
- EPHX1: enables, IEA

GO term: cis-stilbene-oxide hydrolase activity
Catalysis of the reaction: cis-stilbene oxide + H2O = (+)-(1R,2R)-1,2-diphenylethane-1,2-diol.
Identifier: GO:0033961
Parent terms: is a epoxide hydrolase activity
